Organism: Homo sapiens
Source: ChEA3 tissue library, lymphatic
Content: genes co-expressed with the factor in samples of this tissue

Co-expressed genes (300):
EIF3EP2, CFAP107, RP11-730A19.5, BEND2, RP11-358L22.2, TYW5, C9orf85, RP13-93L13.2, FTLP6, RPS2P45, AC016712.1, FLJ42102, IZUMO1, CTD-2547L16.3, PUS10, RHBG, CIBAR1P2, PPP5D1P, AL353898.1, CNTD1, WFDC8, FFAR4, MRPS17P1, PSMD10P2, SEC14L5,
RBM22P2, RPL29P25, TYR, AC012454.4, IGHVII-28-2, ZNF830, RBMX2P3, RP11-382D8.5, C17orf75, GPR12, RP11-449H3.3, RP13-198D9.4, MEIOC, RIPPLY3, LRRC37A5P, CLLU1, RP11-271C24.3, CATSPERH, NPAP1P3, TERB1, RP11-44D5.1, B3GNT4, ANKRD16, ZNF17, CRPPA,
BLOC1S5, CLEC3A, RP11-809N15.3, HYPK, CTC-543D15.1, RP11-333E13.4, RP11-506B6.7, CFAP97D1, RAD51B, AC073551.1, FABP2, MS4A10, POU5F1B, ATP1B4, RP11-430L17.1, PCDHA9, GDF5-AS1, GSDMA, RP11-486A14.1, RP11-531F16.3, ACTL11P, RPS3AP12, RP11-231P20.6, ELOCP19, RP11-380G5.3,
SLC28A2, MOGAT3, RPS6P20, CCDC174, CRIPTO3, CTD-2542C24.2, AC125238.2, LA16C-431H6.6, SPATA32, KCNRG, RP11-229P13.2, UQCRHL, NAP1L6P, ZKSCAN3, RP11-389O22.5, NOS1, RPL21P135, RP11-586D19.1, SRARP, PRORY, LRRC37A7P, C16orf95, RP11-365F18.3, KCNA7, PTK6,
AL354828.1, LY9, CCL28, MKRN9P, FBXO36, RP11-405L18.4, SLC25A21, PCDHA10, LDHBP1, RP11-722G7.1, REDIC1, HMGB1P39, OR7E94P, GJD4, MOG, AP1B1P1, RSBN1, RPL23AP55, CELA2A, CDCA4P1, TVP23C, ZNF660, RP11-10D7.5, PROSER3, C8orf74,
LMNTD1, SLC19A4P, LSMEM2, RP11-383G6.4, C7orf25, POLHP1, SLC36A2, ZNF568, CACNG8, BCLAF1P1, IAPP, DUXAP7, CYP20A1, LYRM7, AC005154.8, RP11-566K19.12, MTFMT, DPRXP4, RP11-665C16.1, RP3-499B10.3, RP11-587D21.1, RP1-34L19.1, ZBTB43, RP11-173A6.2, ZNF674,
NDE1P2, ZNF492, MOBP, AL590762.10, HSD17B13, CEP135, RP11-113K21.1, AC073065.3, AC005086.1, VWA5B1, ATP5PBP1, SAG, SPATA31C1, RP11-255E6.5, RP11-310N16.1, TMPRSS11BNL, P2RX5-TAX1BP3, UTP23, RAD51AP1P1, CTD-2501B8.1, RPS15AP16, RP11-330L19.2, RP11-349G13.1, AMD1P3, TRBV7-5,
RP11-503N18.5, RP11-209M4.1, HMGB1P8, ZNF329, RPS6P25, OR7E162P, RP11-804M7.1, FAF2P1, HECW1, PINLYP, IGHVII-30-43, PDCL3P5, RP11-288K12.1, RP11-362F19.2, F2RL2, FCF1P7, HAP1, RP11-55K22.2, TMEM130, DCX, RPL13P4, KCNJ9, RP11-162G10.1, CYP4F8, AL365202.1,
PDE4B, RP11-365D9.1, HNRNPA1P35, RP1-261D10.1, BP-21201H5.1, BNIP5, SLC10A2, COX6B1P5, SNRPCP4, WDCP, FRRS1L, RP3-366N23.4, PDE6A, PRR19, DNAJB7, NWD1, AC019109.1, RPL12P21, RP11-17P16.2, TPM3P7, RP11-231N9.1, ZNF584, MTND5P25, RP11-820K3.4, MGC2752,
KRTAP9-6, RP11-1060J15.3, ANGPTL7, RP11-101B14.1, RP11-568G11.5, RP11-677N16.1, RP11-382D8.3, CACNG2, LIN28A, RPL21P136, AC069542.1, SPINK9, BNIP3P37, NT5DC3, RP11-18B3.2, CCDC158, AC011933.2, ZMYM5, MTND4LP7, COX6CP17, DIRAS2, MIR9-1HG, TRIM61, ZNF527, NDUFB4P3,
RPL7P17, ZFP82, RPL5P30, ZNF506, MTCO3P44, LIAS, PKNOX1, ZNF747, CTC-479C5.12, FMO8P, GJB7, PLA2G2C, KRT8P23, AC010886.2, RP11-769N21.2, IL11, RP3-425P12.4, UBE2D3, PPHLN1, ZFP42, RP4-800M22.2, NT5CP1, RP11-346I3.2, SANBR, RSL24D1P11,
OPRD1, CH17-125A10.1, ZPLD1, AC008759.1, LRTOMT, RP11-567M21.3, RP11-330M2.3, CRX, RP11-101B14.4, SRFBP1, AC110926.4, RP1-128O3.5, LY6G5C, ZMYND19P1, RPL35P3, C4orf17, RP11-328C8.2, PMCHL1, DSTNP2, MTND1P11, AK7, INGX, CMB9-22P13.1, PCDHB1, IGKV7-3

Transcription factor: ZNF669 (zinc finger protein 669)
